Disease: hydrops fetalis
Species: Homo sapiens
Database: GenCC gene-disease validity submissions
Identifier: MONDO:0015193

Genes (4):
- SERPINA11 (serpin family A member 11): limited (autosomal recessive, PanelApp Australia) PMID:38831697
- CELSR1 (cadherin EGF LAG seven-pass G-type receptor 1): limited (autosomal dominant, G2P) PMID:38272662
- FZD6 (frizzled class receptor 6): strong (autosomal recessive, PanelApp Australia) PMID:21665003 PMID:23374899
- MYBBP1A (MYB binding protein 1a): strong (autosomal recessive, PanelApp Australia) PMID:28425981 PMID:39191491
